Organism: Homo sapiens
Source: Probes & Drugs

Targets (11):
- MRCB: inhibitor
- ADRA2B (adrenoceptor alpha 2B): biochemical pActivity 9.3
- MRCA: inhibitor
- PBPA: inhibitor
- PBPB: inhibitor
- ESR1 (estrogen receptor 1): biochemical pActivity 4.27
- DRD2 (dopamine receptor D2): biochemical pActivity 4.72
- HRH3 (histamine receptor H3): biochemical pActivity 4.01
- MRDA: inhibitor
- FTSI: inhibitor
- NR1I2 (nuclear receptor subfamily 1 group I member 2): biochemical pActivity 4.24

Compound: CEFEPIME
